positive regulation of protein neddylation
Sus scrofa, Gene Ontology annotations

Any process that activates or increases the frequency, rate or extent of protein neddylation.

Identifier: GO:2000436
Synonyms: positive regulation of RUB1-protein conjugation
Parent terms: is a positive regulation of protein modification by small protein conjugation or removal; is a regulation of protein neddylation
Regulates: positively regulates protein neddylation
Aspect: biological process
Evidence codes: IBA biological aspect of ancestor; IEA electronic annotation

Genes annotated directly (1):
- MCCC1 (methylcrotonyl-CoA carboxylase subunit 1): involved in, IEA

Genes annotated directly: involved in, IBA; IEA (4):
- DCUN1D2 (defective in cullin neddylation 1 domain containing 2)
- DCUN1D3 (defective in cullin neddylation 1 domain containing 3)
- DCUN1D4 (defective in cullin neddylation 1 domain containing 4)
- DCUN1D5 (defective in cullin neddylation 1 domain containing 5)
